# RP11-206L10.1

Organism: Homo sapiens
Source: miEAA, NPInter mature

microRNAs (1):
hsa-miR-106a-3p
